positive regulation of ubiquitin-dependent protein catabolic process
Schizosaccharomyces pombe, Gene Ontology annotations

Any process that activates or increases the frequency, rate or extent of ubiquitin-dependent protein catabolic process.

Identifier: GO:2000060
Parent terms: is a positive regulation of protein catabolic process; is a regulation of ubiquitin-dependent protein catabolic process
Regulates: positively regulates ubiquitin-dependent protein catabolic process
Child terms with annotated genes: positive regulation of proteasomal ubiquitin-dependent protein catabolic process (10)
Aspect: biological process
Evidence codes: IBA biological aspect of ancestor

Genes annotated directly (1):
- SPOM_SPAC9E9.04 (bcap family protein): involved in, IBA

Further genes annotated to more specific terms (10):
- cig1 (G1/S-specific B-type cyclin Cig1)
- rum1 (CDK inhibitor Rum1)
- fzr2 (meiotic fizzy-related APC coactivator Fzr2)
- ofd1 (2-oxoglutarate and Fe(2+) dioxygenase domain-containing protein 1)
- mfr1 (ubiquitin ligase Mfr1)
- fzr3 (meiotic fizzy-related APC coactivator Fzr3)
- tor2 (TORC1 serine/threonine protein kinase Tor2)
- cdc2 (cyclin-dependent protein kinase Cdk1/Cdc2)
- srw1 (substrate-specific mitotic G1 APC coactivator Srw1/Ste9)
- slp1 (ubiquitin ligase Slp1)
